# Organ Dysfunction Syndrome

Organism: Homo sapiens
Source: Harmonizome dataset DisGeNET Gene-Disease Associations
Set type: disease
Association: gene-disease associations curated from genetic association studies
Measurement: genetic association by data aggregation from genome-wide association and other genetic association studies

Genes (16):
AGER, ANGPT1, CXCL8, HMGB1, HSPA4, IL10, IL6, LBP, LTA, SERPINE1, TGFB1, TLR4, TLR9, TNF, TNIP2, TRPM7

Link: https://www.disgenet.org/browser/0/1/0/C0342953
